RNA binding (GO:0003723) (part 1 of 2)
Homo sapiens, miEAA, GO Annotations indirect mature

microRNAs (2507):
hsa-miR-3613-5p, hsa-miR-6877-3p, hsa-miR-548a-5p, hsa-miR-6856-3p, hsa-let-7a-3p, hsa-miR-6502-3p, hsa-miR-4706, hsa-miR-320c, hsa-miR-3190-3p, hsa-miR-125b-5p, hsa-miR-3915, hsa-miR-331-3p, hsa-miR-6500-3p, hsa-miR-941, hsa-miR-451a, hsa-miR-7854-3p, hsa-miR-3065-3p, hsa-miR-4470, hsa-miR-6885-3p, hsa-miR-4776-3p, hsa-miR-302a-3p, hsa-miR-4443, hsa-miR-143-5p, hsa-miR-217-5p, hsa-miR-548ay-5p,
hsa-miR-4755-3p, hsa-miR-514a-5p, hsa-miR-6875-5p, hsa-miR-30b-5p, hsa-miR-6844, hsa-miR-138-1-3p, hsa-miR-6773-3p, hsa-miR-520c-5p, hsa-miR-3667-3p, hsa-miR-646, hsa-miR-3679-5p, hsa-miR-4677-3p, hsa-miR-106a-3p, hsa-miR-6805-5p, hsa-miR-579-3p, hsa-miR-4494, hsa-miR-1284, hsa-miR-519c-3p, hsa-miR-6732-5p, hsa-miR-6816-5p, hsa-miR-6850-3p, hsa-miR-6849-5p, hsa-miR-7111-3p, hsa-miR-210-3p, hsa-miR-6504-3p,
hsa-miR-3154, hsa-miR-6857-5p, hsa-miR-1255a, hsa-miR-30e-3p, hsa-miR-4694-5p, hsa-miR-302d-3p, hsa-miR-4748, hsa-miR-548az-3p, hsa-miR-130a-5p, hsa-miR-2681-3p, hsa-miR-6870-5p, hsa-miR-23b-3p, hsa-miR-19b-2-5p, hsa-miR-20a-3p, hsa-miR-96-5p, hsa-miR-5000-3p, hsa-miR-6879-5p, hsa-miR-4272, hsa-miR-132-5p, hsa-miR-1587, hsa-miR-3074-5p, hsa-miR-6500-5p, hsa-miR-340-5p, hsa-miR-6880-3p, hsa-miR-26a-2-3p,
hsa-miR-32-5p, hsa-miR-4264, hsa-miR-3171, hsa-miR-4751, hsa-miR-22-5p, hsa-miR-4284, hsa-miR-6078, hsa-miR-1287-5p, hsa-miR-466, hsa-miR-6813-5p, hsa-miR-488-3p, hsa-miR-195-5p, hsa-miR-2277-3p, hsa-miR-1289, hsa-miR-3689a-5p, hsa-miR-219b-5p, hsa-miR-496, hsa-miR-6785-5p, hsa-miR-548m, hsa-miR-4504, hsa-miR-1295b-5p, hsa-miR-518d-5p, hsa-miR-3115, hsa-miR-197-5p, hsa-miR-4769-5p,
hsa-miR-4673, hsa-miR-6754-5p, hsa-miR-1224-3p, hsa-miR-6507-3p, hsa-miR-6785-3p, hsa-miR-204-3p, hsa-miR-554, hsa-miR-6847-5p, hsa-miR-2053, hsa-miR-4757-5p, hsa-miR-4695-3p, hsa-miR-7157-3p, hsa-miR-99b-5p, hsa-miR-491-5p, hsa-miR-4717-5p, hsa-miR-633, hsa-miR-140-5p, hsa-miR-1249-5p, hsa-miR-5002-5p, hsa-miR-6127, hsa-miR-5587-5p, hsa-miR-5088-5p, hsa-miR-5003-3p, hsa-miR-4762-5p, hsa-miR-1264,
hsa-miR-512-3p, hsa-miR-6802-5p, hsa-miR-421, hsa-miR-7975, hsa-miR-6509-3p, hsa-miR-3196, hsa-miR-5680, hsa-miR-181b-2-3p, hsa-miR-548ar-5p, hsa-miR-4447, hsa-miR-6843-3p, hsa-miR-769-5p, hsa-miR-1245a, hsa-miR-7106-5p, hsa-miR-1293, hsa-miR-4650-5p, hsa-miR-6783-5p, hsa-miR-103a-2-5p, hsa-miR-3609, hsa-miR-4676-5p, hsa-miR-4484, hsa-miR-3065-5p, hsa-miR-299-5p, hsa-miR-4778-3p, hsa-miR-4312,
hsa-miR-3150a-3p, hsa-miR-3654, hsa-miR-518e-3p, hsa-miR-548p, hsa-miR-106b-3p, hsa-miR-889-5p, hsa-miR-29b-2-5p, hsa-miR-4739, hsa-miR-668-3p, hsa-miR-6735-3p, hsa-miR-1282, hsa-miR-6731-5p, hsa-miR-1299, hsa-miR-5580-5p, hsa-miR-4266, hsa-miR-875-5p, hsa-miR-541-3p, hsa-miR-873-5p, hsa-miR-6762-5p, hsa-miR-6811-5p, hsa-miR-6756-5p, hsa-miR-3182, hsa-miR-4463, hsa-miR-7114-5p, hsa-miR-1248,
hsa-miR-1910-5p, hsa-miR-6885-5p, hsa-miR-503-5p, hsa-miR-302c-3p, hsa-miR-4661-3p, hsa-miR-875-3p, hsa-miR-122b-5p, hsa-miR-5000-5p, hsa-miR-6753-3p, hsa-miR-6501-5p, hsa-let-7f-1-3p, hsa-miR-610, hsa-miR-6848-3p, hsa-miR-4327, hsa-miR-4708-5p, hsa-miR-95-5p, hsa-miR-124-5p, hsa-miR-518e-5p, hsa-miR-520b-3p, hsa-miR-659-5p, hsa-miR-3138, hsa-miR-3651, hsa-miR-1290, hsa-miR-3614-3p, hsa-miR-6803-5p,
hsa-miR-603, hsa-miR-4659b-5p, hsa-miR-6718-5p, hsa-miR-3157-5p, hsa-miR-4803, hsa-miR-454-5p, hsa-miR-570-5p, hsa-miR-504-5p, hsa-miR-1193, hsa-miR-6716-3p, hsa-miR-1295a, hsa-miR-3605-5p, hsa-miR-4423-5p, hsa-miR-1972, hsa-miR-6757-3p, hsa-miR-1275, hsa-miR-935, hsa-miR-4747-5p, hsa-miR-146a-5p, hsa-miR-4642, hsa-miR-4524a-3p, hsa-miR-208a-3p, hsa-miR-6865-5p, hsa-miR-4637, hsa-miR-149-5p,
hsa-miR-4487, hsa-miR-374b-5p, hsa-miR-1184, hsa-miR-378f, hsa-miR-4268, hsa-miR-4723-5p, hsa-miR-1237-3p, hsa-miR-548o-5p, hsa-miR-4307, hsa-miR-26b-5p, hsa-miR-4297, hsa-miR-320d, hsa-miR-6826-3p, hsa-miR-4644, hsa-miR-576-3p, hsa-miR-6769b-3p, hsa-miR-4473, hsa-miR-323a-3p, hsa-miR-141-5p, hsa-miR-676-3p, hsa-miR-6836-3p, hsa-miR-3666, hsa-miR-619-3p, hsa-miR-5191, hsa-miR-6800-5p,
hsa-miR-3617-5p, hsa-miR-624-5p, hsa-miR-1343-3p, hsa-miR-3140-5p, hsa-miR-370-5p, hsa-miR-6773-5p, hsa-miR-3163, hsa-miR-4313, hsa-miR-4701-5p, hsa-miR-4743-5p, hsa-miR-939-3p, hsa-miR-6716-5p, hsa-miR-139-3p, hsa-miR-1297, hsa-miR-411-5p, hsa-miR-10a-5p, hsa-miR-6891-5p, hsa-miR-3939, hsa-miR-6884-3p, hsa-miR-182-3p, hsa-miR-509-3-5p, hsa-miR-4701-3p, hsa-miR-943, hsa-miR-3184-3p, hsa-miR-431-5p,
hsa-miR-4734, hsa-miR-4301, hsa-miR-33b-5p, hsa-miR-1204, hsa-miR-6728-5p, hsa-miR-1285-5p, hsa-miR-8067, hsa-miR-20a-5p, hsa-miR-613, hsa-miR-22-3p, hsa-miR-1273c, hsa-miR-3529-3p, hsa-miR-3667-5p, hsa-miR-6832-5p, hsa-miR-1269b, hsa-miR-584-5p, hsa-miR-3913-5p, hsa-miR-550a-3-5p, hsa-miR-4717-3p, hsa-miR-4638-5p, hsa-miR-4648, hsa-miR-555, hsa-miR-4707-3p, hsa-miR-133a-3p, hsa-miR-1912-3p,
hsa-miR-6873-3p, hsa-miR-3659, hsa-miR-490-3p, hsa-miR-98-5p, hsa-miR-4299, hsa-miR-5701, hsa-miR-8053, hsa-miR-4768-5p, hsa-miR-520h, hsa-miR-151a-3p, hsa-miR-6769b-5p, hsa-miR-371b-3p, hsa-miR-6758-3p, hsa-miR-6516-3p, hsa-miR-95-3p, hsa-miR-7705, hsa-miR-499b-3p, hsa-miR-6758-5p, hsa-miR-1914-3p, hsa-miR-4295, hsa-miR-563, hsa-miR-499b-5p, hsa-miR-644a, hsa-miR-8055, hsa-miR-1228-5p,
hsa-miR-5706, hsa-miR-6858-5p, hsa-miR-4265, hsa-miR-151a-5p, hsa-miR-585-3p, hsa-miR-550a-3p, hsa-miR-6798-5p, hsa-miR-195-3p, hsa-miR-4511, hsa-miR-1304-5p, hsa-miR-6128, hsa-miR-181c-5p, hsa-miR-4651, hsa-miR-6872-3p, hsa-miR-4735-3p, hsa-miR-3689f, hsa-miR-6499-3p, hsa-miR-6515-5p, hsa-miR-519b-5p, hsa-miR-1207-5p, hsa-miR-548c-3p, hsa-miR-3125, hsa-miR-18a-5p, hsa-miR-3922-5p, hsa-miR-6124,
hsa-miR-1915-3p, hsa-miR-7112-5p, hsa-miR-7154-3p, hsa-miR-4477a, hsa-miR-548aj-3p, hsa-miR-19b-1-5p, hsa-miR-7-5p, hsa-miR-4725-3p, hsa-miR-4749-5p, hsa-miR-4474-3p, hsa-miR-4524a-5p, hsa-miR-4501, hsa-miR-654-3p, hsa-miR-4715-5p, hsa-miR-2355-5p, hsa-miR-6740-3p, hsa-miR-4477b, hsa-miR-4418, hsa-miR-302e, hsa-miR-125a-3p, hsa-miR-1908-5p, hsa-miR-127-5p, hsa-miR-4663, hsa-miR-3934-3p, hsa-miR-5193,
hsa-miR-99b-3p, hsa-miR-1271-5p, hsa-miR-5196-5p, hsa-miR-548ad-3p, hsa-miR-648, hsa-miR-617, hsa-miR-4697-5p, hsa-miR-3929, hsa-miR-4255, hsa-miR-5100, hsa-miR-6874-3p, hsa-miR-6499-5p, hsa-miR-5010-5p, hsa-miR-944, hsa-miR-1185-5p, hsa-miR-6823-3p, hsa-miR-765, hsa-miR-6077, hsa-miR-4789-5p, hsa-miR-4271, hsa-miR-4469, hsa-miR-3121-5p, hsa-miR-148b-3p, hsa-miR-516b-3p, hsa-miR-615-5p,
hsa-miR-5691, hsa-miR-4486, hsa-miR-5698, hsa-miR-539-3p, hsa-miR-1295b-3p, hsa-miR-548j-3p, hsa-miR-3714, hsa-miR-1234-3p, hsa-miR-3942-3p, hsa-miR-1261, hsa-miR-585-5p, hsa-miR-4668-3p, hsa-miR-7852-3p, hsa-miR-1283, hsa-miR-4704-3p, hsa-miR-1324, hsa-miR-4281, hsa-miR-5692c, hsa-miR-656-3p, hsa-miR-122b-3p, hsa-miR-6730-3p, hsa-miR-4317, hsa-miR-4321, hsa-miR-188-5p, hsa-miR-3146,
hsa-miR-369-3p, hsa-miR-6842-5p, hsa-miR-654-5p, hsa-miR-548aq-3p, hsa-miR-1273h-5p, hsa-miR-513b-3p, hsa-miR-4437, hsa-miR-3156-3p, hsa-miR-4298, hsa-miR-4471, hsa-miR-570-3p, hsa-miR-6871-3p, hsa-miR-523-5p, hsa-miR-6131, hsa-miR-3177-5p, hsa-miR-4756-3p, hsa-miR-17-3p, hsa-miR-524-5p, hsa-miR-296-3p, hsa-let-7i-3p, hsa-miR-423-5p, hsa-miR-222-5p, hsa-miR-1322, hsa-miR-499a-3p, hsa-miR-5093,
hsa-miR-4775, hsa-miR-8064, hsa-miR-24-3p, hsa-miR-136-5p, hsa-miR-508-3p, hsa-miR-203a-3p, hsa-miR-4519, hsa-miR-4304, hsa-miR-410-3p, hsa-miR-3147, hsa-miR-365a-5p, hsa-miR-4676-3p, hsa-miR-144-3p, hsa-miR-4686, hsa-miR-4666b, hsa-miR-1208, hsa-miR-591, hsa-miR-4436b-3p, hsa-miR-516b-5p, hsa-miR-191-5p, hsa-miR-4496, hsa-miR-4482-3p, hsa-miR-3655, hsa-miR-6852-3p, hsa-miR-30b-3p,
hsa-miR-6737-3p, hsa-miR-4672, hsa-miR-4763-3p, hsa-miR-500b-3p, hsa-miR-6738-5p, hsa-miR-5186, hsa-miR-4772-5p, hsa-miR-3118, hsa-miR-874-5p, hsa-miR-8087, hsa-miR-4704-5p, hsa-miR-493-5p, hsa-miR-548ao-3p, hsa-miR-6503-3p, hsa-miR-7976, hsa-miR-4283, hsa-miR-616-5p, hsa-miR-661, hsa-miR-6735-5p, hsa-miR-3934-5p, hsa-miR-4688, hsa-miR-224-5p, hsa-miR-545-5p, hsa-miR-424-5p, hsa-miR-6516-5p,
hsa-miR-520f-3p, hsa-miR-1237-5p, hsa-miR-4712-3p, hsa-miR-4731-3p, hsa-miR-4753-5p, hsa-miR-4525, hsa-miR-485-3p, hsa-miR-5047, hsa-miR-6871-5p, hsa-miR-4656, hsa-miR-5703, hsa-miR-342-3p, hsa-miR-5195-5p, hsa-miR-4761-5p, hsa-miR-1913, hsa-miR-487b-3p, hsa-miR-4722-5p, hsa-miR-1231, hsa-miR-3621, hsa-miR-133a-5p, hsa-miR-873-3p, hsa-miR-501-5p, hsa-miR-93-3p, hsa-miR-4708-3p, hsa-miR-606,
hsa-miR-3178, hsa-miR-6727-5p, hsa-miR-219a-1-3p, hsa-miR-877-5p, hsa-miR-548bb-3p, hsa-miR-542-3p, hsa-miR-8066, hsa-miR-194-3p, hsa-miR-4430, hsa-miR-548a-3p, hsa-miR-656-5p, hsa-miR-337-3p, hsa-miR-139-5p, hsa-miR-211-5p, hsa-miR-3689a-3p, hsa-miR-8052, hsa-miR-6877-5p, hsa-miR-4529-5p, hsa-miR-4431, hsa-miR-4472, hsa-miR-548ai, hsa-miR-5004-5p, hsa-miR-4291, hsa-miR-4744, hsa-miR-4533,
hsa-miR-548ae-5p, hsa-miR-4661-5p, hsa-miR-2116-3p, hsa-miR-5699-3p, hsa-miR-3618, hsa-miR-1247-3p, hsa-miR-6839-3p, hsa-miR-4433b-3p, hsa-miR-586, hsa-miR-612, hsa-miR-545-3p, hsa-miR-4770, hsa-miR-6858-3p, hsa-let-7a-5p, hsa-miR-191-3p, hsa-miR-1285-3p, hsa-miR-615-3p, hsa-miR-4698, hsa-miR-495-3p, hsa-miR-2114-5p, hsa-miR-532-5p, hsa-miR-556-5p, hsa-miR-34c-5p, hsa-miR-5007-3p, hsa-miR-4671-5p,
hsa-miR-6808-3p, hsa-miR-3145-3p, hsa-miR-619-5p, hsa-miR-6854-5p, hsa-miR-6797-3p, hsa-miR-5693, hsa-miR-4681, hsa-miR-99a-3p, hsa-miR-587, hsa-miR-4737, hsa-miR-6780b-5p, hsa-miR-660-5p, hsa-miR-6831-3p, hsa-miR-6724-5p, hsa-miR-577, hsa-miR-519e-5p, hsa-miR-196b-3p, hsa-miR-4678, hsa-miR-4528, hsa-miR-3120-5p, hsa-miR-3130-5p, hsa-miR-4633-5p, hsa-miR-422a, hsa-miR-4747-3p, hsa-miR-6807-5p,
hsa-miR-8065, hsa-miR-6820-3p, hsa-miR-520c-3p, hsa-miR-216a-3p, hsa-miR-4520-2-3p, hsa-miR-199a-3p, hsa-miR-7153-3p, hsa-miR-223-5p, hsa-miR-23b-5p, hsa-miR-449b-5p, hsa-miR-130a-3p, hsa-miR-3691-3p, hsa-miR-135a-5p, hsa-miR-4726-5p, hsa-miR-4713-5p, hsa-miR-876-3p, hsa-miR-572, hsa-miR-4490, hsa-miR-324-5p, hsa-miR-4714-5p, hsa-miR-335-3p, hsa-miR-6892-5p, hsa-miR-181d-3p, hsa-miR-3148, hsa-miR-2276-5p,
hsa-miR-6838-3p, hsa-miR-361-5p, hsa-miR-5587-3p, hsa-miR-338-5p, hsa-miR-6854-3p, hsa-miR-6890-5p, hsa-miR-15a-5p, hsa-miR-548ad-5p, hsa-miR-580-3p, hsa-miR-4746-5p, hsa-miR-548g-3p, hsa-miR-4261, hsa-miR-6824-5p, hsa-miR-3686, hsa-miR-5089-5p, hsa-miR-6510-3p, hsa-miR-328-5p, hsa-miR-4682, hsa-miR-8062, hsa-miR-4456, hsa-miR-6070, hsa-miR-3144-5p, hsa-miR-662, hsa-miR-6861-5p, hsa-miR-6767-3p,
hsa-miR-6895-5p, hsa-miR-146b-5p, hsa-miR-4674, hsa-miR-1269a, hsa-miR-3927-5p, hsa-miR-7158-3p, hsa-miR-2117, hsa-miR-182-5p, hsa-miR-4693-3p, hsa-miR-4726-3p, hsa-miR-6794-5p, hsa-miR-4774-3p, hsa-miR-7151-3p, hsa-miR-1238-5p, hsa-miR-17-5p, hsa-miR-103a-3p, hsa-miR-503-3p, hsa-miR-450b-3p, hsa-miR-548f-3p, hsa-miR-6815-3p, hsa-miR-4767, hsa-miR-6081, hsa-miR-3920, hsa-miR-4480, hsa-miR-548w,
hsa-miR-31-5p, hsa-miR-452-3p, hsa-miR-300, hsa-miR-4638-3p, hsa-miR-449c-3p, hsa-miR-6829-5p, hsa-miR-582-5p, hsa-miR-510-3p, hsa-miR-3190-5p, hsa-miR-548e-3p, hsa-miR-29b-3p, hsa-miR-6883-3p, hsa-miR-6729-5p, hsa-miR-924, hsa-miR-497-5p, hsa-miR-891a-3p, hsa-miR-1268b, hsa-miR-21-5p, hsa-miR-6846-3p, hsa-miR-4695-5p, hsa-miR-3170, hsa-miR-92b-3p, hsa-miR-548ap-5p, hsa-miR-6132, hsa-miR-6867-3p,
hsa-miR-6817-5p, hsa-miR-4741, hsa-miR-3189-3p, hsa-miR-218-1-3p, hsa-miR-6759-3p, hsa-miR-4293, hsa-miR-4729, hsa-miR-516a-5p, hsa-miR-4703-3p, hsa-miR-6830-3p, hsa-miR-487a-3p, hsa-miR-5681b, hsa-miR-3612, hsa-miR-190a-3p, hsa-miR-1537-5p, hsa-miR-4270, hsa-miR-6847-3p, hsa-miR-1252-3p, hsa-miR-3978, hsa-miR-2110, hsa-miR-6753-5p, hsa-miR-3156-5p, hsa-miR-1908-3p, hsa-miR-639, hsa-miR-16-2-3p,
hsa-miR-4762-3p, hsa-miR-4684-5p, hsa-miR-6876-3p, hsa-miR-1-3p, hsa-miR-3152-5p, hsa-miR-4802-3p, hsa-miR-6743-3p, hsa-miR-520a-3p, hsa-miR-640, hsa-miR-4791, hsa-miR-302b-3p, hsa-miR-374b-3p, hsa-miR-5695, hsa-miR-6746-5p, hsa-miR-23a-3p, hsa-miR-3692-3p, hsa-miR-192-5p, hsa-miR-484, hsa-miR-1281, hsa-miR-374a-5p, hsa-miR-375-3p, hsa-miR-4323, hsa-miR-525-5p, hsa-miR-8076, hsa-miR-2054,
hsa-miR-1296-3p, hsa-miR-6832-3p, hsa-miR-575, hsa-miR-489-3p, hsa-miR-19b-3p, hsa-miR-6751-3p, hsa-miR-6868-3p, hsa-miR-129-1-3p, hsa-miR-27b-3p, hsa-miR-3944-5p, hsa-miR-3661, hsa-miR-5787, hsa-miR-6770-3p, hsa-miR-2278, hsa-miR-6820-5p, hsa-miR-6828-5p, hsa-miR-384, hsa-miR-138-5p, hsa-miR-320e, hsa-miR-3179, hsa-miR-494-5p, hsa-miR-363-3p, hsa-miR-1206, hsa-miR-576-5p, hsa-miR-3187-5p,
hsa-miR-199b-5p, hsa-miR-1227-5p, hsa-miR-605-3p, hsa-miR-548as-3p, hsa-miR-597-5p, hsa-miR-767-3p, hsa-miR-589-5p, hsa-miR-4305, hsa-miR-6719-3p, hsa-miR-4720-5p, hsa-miR-1247-5p, hsa-miR-183-5p, hsa-miR-30c-5p, hsa-miR-6846-5p, hsa-miR-28-3p, hsa-miR-6826-5p, hsa-miR-4302, hsa-miR-3927-3p, hsa-miR-508-5p, hsa-miR-6807-3p, hsa-miR-367-5p, hsa-miR-222-3p, hsa-miR-5590-5p, hsa-miR-302d-5p, hsa-miR-3923,
hsa-miR-4670-3p, hsa-miR-1180-3p, hsa-miR-6816-3p, hsa-miR-634, hsa-miR-7845-5p, hsa-miR-6754-3p, hsa-miR-376b-5p, hsa-miR-132-3p, hsa-miR-187-3p, hsa-miR-4318, hsa-miR-208b-3p, hsa-miR-5696, hsa-miR-4539, hsa-let-7d-3p, hsa-miR-135b-3p, hsa-miR-3145-5p, hsa-miR-1306-3p, hsa-miR-500b-5p, hsa-miR-4745-5p, hsa-miR-129-5p, hsa-miR-4768-3p, hsa-miR-6867-5p, hsa-miR-4292, hsa-miR-6845-5p, hsa-miR-4779,
hsa-miR-4802-5p, hsa-miR-128-2-5p, hsa-miR-5197-3p, hsa-miR-3646, hsa-miR-4796-3p, hsa-miR-4453, hsa-miR-498-5p, hsa-miR-4690-3p, hsa-miR-670-5p, hsa-miR-548b-5p, hsa-miR-3064-3p, hsa-miR-215-5p, hsa-miR-373-5p, hsa-miR-20b-3p, hsa-miR-1291, hsa-miR-30d-5p, hsa-miR-641, hsa-miR-155-5p, hsa-miR-382-5p, hsa-miR-6765-5p, hsa-miR-569, hsa-miR-548u, hsa-miR-4251, hsa-miR-452-5p, hsa-miR-6079,
hsa-miR-203a-5p, hsa-miR-3199, hsa-miR-423-3p, hsa-miR-5582-3p, hsa-miR-190b-5p, hsa-miR-135a-3p, hsa-miR-1257, hsa-let-7d-5p, hsa-miR-134-3p, hsa-miR-4426, hsa-miR-374a-3p, hsa-miR-3202, hsa-miR-3180-5p, hsa-miR-764, hsa-miR-4446-3p, hsa-miR-8082, hsa-miR-4488, hsa-miR-1178-3p, hsa-miR-937-5p, hsa-miR-4522, hsa-miR-1252-5p, hsa-miR-6876-5p, hsa-miR-8086, hsa-miR-4314, hsa-miR-4325,
hsa-miR-548t-3p, hsa-miR-147a, hsa-miR-299-3p, hsa-miR-653-3p, hsa-miR-3611, hsa-miR-548ab, hsa-miR-374c-5p, hsa-miR-6512-3p, hsa-miR-3976, hsa-miR-6819-5p, hsa-miR-3192-3p, hsa-miR-4256, hsa-miR-548g-5p, hsa-miR-4732-3p, hsa-miR-5189-5p, hsa-miR-19a-5p, hsa-miR-1260b, hsa-miR-609, hsa-miR-5584-3p, hsa-miR-4639-3p, hsa-miR-3139, hsa-miR-5572, hsa-miR-6503-5p, hsa-miR-506-5p, hsa-miR-6511b-3p,
hsa-miR-7846-3p, hsa-miR-4425, hsa-miR-7109-5p, hsa-miR-628-5p, hsa-miR-4513, hsa-miR-6512-5p, hsa-miR-148a-3p, hsa-miR-5187-3p, hsa-let-7c-3p, hsa-miR-7856-5p, hsa-miR-3960, hsa-miR-7974, hsa-miR-4800-5p, hsa-miR-676-5p, hsa-miR-187-5p, hsa-miR-4439, hsa-miR-548aj-5p, hsa-miR-6804-3p, hsa-miR-3201, hsa-miR-181a-2-3p, hsa-miR-519d-3p, hsa-miR-7855-5p, hsa-miR-122-3p, hsa-miR-4694-3p, hsa-miR-431-3p,
hsa-miR-3668, hsa-miR-30a-5p, hsa-miR-3619-3p, hsa-miR-7152-5p, hsa-miR-3122, hsa-miR-181b-5p, hsa-miR-6809-5p, hsa-miR-4798-5p, hsa-miR-4769-3p, hsa-miR-5580-3p, hsa-miR-4664-5p, hsa-miR-6878-3p, hsa-miR-6823-5p, hsa-miR-922, hsa-miR-8054, hsa-miR-6784-3p, hsa-miR-6873-5p, hsa-miR-215-3p, hsa-miR-455-5p, hsa-miR-4652-3p, hsa-miR-6789-3p, hsa-miR-4495, hsa-miR-622, hsa-miR-6837-5p, hsa-miR-6852-5p,
hsa-miR-3121-3p, hsa-miR-6851-5p, hsa-miR-7849-3p, hsa-miR-502-3p, hsa-miR-3679-3p, hsa-miR-6827-5p, hsa-miR-330-5p, hsa-miR-433-5p, hsa-miR-345-5p, hsa-miR-4784, hsa-miR-93-5p, hsa-miR-6772-5p, hsa-miR-1279, hsa-miR-3664-3p, hsa-miR-766-5p, hsa-miR-4790-5p, hsa-miR-502-5p, hsa-miR-6827-3p, hsa-miR-122-5p, hsa-miR-6787-3p, hsa-miR-6730-5p, hsa-miR-3142, hsa-miR-3144-3p, hsa-miR-135b-5p, hsa-miR-1197,
hsa-miR-627-5p, hsa-miR-412-3p, hsa-miR-3652, hsa-miR-6739-5p, hsa-miR-2113, hsa-miR-4282, hsa-miR-1253, hsa-miR-583, hsa-miR-4497, hsa-miR-514b-5p, hsa-miR-5583-5p, hsa-miR-410-5p, hsa-miR-7977, hsa-miR-6793-3p, hsa-miR-3136-3p, hsa-miR-5586-5p, hsa-miR-3197, hsa-miR-2116-5p, hsa-miR-6764-5p, hsa-miR-519c-5p, hsa-miR-152-5p, hsa-miR-193b-3p, hsa-miR-4668-5p, hsa-miR-378b, hsa-miR-6868-5p,
hsa-miR-5088-3p, hsa-miR-760, hsa-miR-297, hsa-miR-92a-2-5p, hsa-miR-651-5p, hsa-miR-559, hsa-miR-367-3p, hsa-miR-1914-5p, hsa-miR-6848-5p, hsa-miR-346, hsa-miR-655-3p, hsa-miR-708-3p, hsa-miR-1915-5p, hsa-miR-1185-1-3p, hsa-miR-6165, hsa-miR-574-3p, hsa-miR-6743-5p, hsa-miR-3678-5p, hsa-miR-6749-5p, hsa-miR-4776-5p, hsa-miR-6768-3p, hsa-miR-4536-5p, hsa-miR-517c-3p, hsa-miR-199a-5p, hsa-miR-6068,
hsa-miR-4655-5p, hsa-miR-4727-5p, hsa-miR-3175, hsa-miR-2115-5p, hsa-miR-4755-5p, hsa-miR-92a-3p, hsa-miR-25-5p, hsa-miR-101-3p, hsa-miR-6801-3p, hsa-miR-301b-5p, hsa-miR-7154-5p, hsa-miR-6771-5p, hsa-miR-3064-5p, hsa-miR-320a-3p, hsa-miR-4725-5p, hsa-miR-6509-5p, hsa-miR-3691-5p, hsa-miR-302c-5p, hsa-miR-6806-5p, hsa-miR-6805-3p, hsa-miR-4999-5p, hsa-miR-5682, hsa-miR-3665, hsa-miR-3120-3p, hsa-miR-192-3p,
hsa-miR-4724-3p, hsa-miR-4665-5p, hsa-miR-4738-5p, hsa-miR-655-5p, hsa-miR-4724-5p, hsa-miR-659-3p, hsa-miR-548al, hsa-miR-1294, hsa-miR-339-3p, hsa-miR-4442, hsa-miR-6883-5p, hsa-miR-6749-3p, hsa-miR-4278, hsa-miR-21-3p, hsa-miR-4787-5p, hsa-miR-5189-3p, hsa-miR-4716-3p, hsa-miR-887-5p, hsa-miR-548as-5p, hsa-miR-938, hsa-miR-892b, hsa-miR-6510-5p, hsa-miR-143-3p, hsa-miR-7155-3p, hsa-miR-4712-5p,
hsa-miR-3161, hsa-miR-548ax, hsa-miR-216b-3p, hsa-miR-6799-5p, hsa-miR-4667-3p, hsa-miR-7853-5p, hsa-miR-3924, hsa-miR-6818-3p, hsa-miR-548aq-5p, hsa-miR-595, hsa-miR-518c-5p, hsa-miR-5003-5p, hsa-miR-296-5p, hsa-miR-3972, hsa-miR-181b-3p, hsa-miR-4662a-5p, hsa-miR-6764-3p, hsa-miR-449a, hsa-let-7g-5p, hsa-miR-193a-3p, hsa-miR-5702, hsa-miR-380-3p, hsa-miR-3150b-3p, hsa-miR-582-3p, hsa-miR-3185,
hsa-miR-1267, hsa-miR-6798-3p, hsa-miR-4692, hsa-miR-184, hsa-miR-2467-3p, hsa-miR-3194-3p, hsa-miR-3137, hsa-miR-4635, hsa-miR-6766-3p, hsa-let-7a-2-3p, hsa-miR-623, hsa-miR-3658, hsa-miR-1262, hsa-miR-517a-3p, hsa-miR-6879-3p, hsa-miR-6886-3p, hsa-miR-136-3p, hsa-miR-4493, hsa-miR-454-3p, hsa-miR-670-3p, hsa-miR-200b-5p, hsa-miR-378j, hsa-miR-301a-5p, hsa-miR-4485-5p, hsa-miR-18b-5p,
hsa-miR-5092, hsa-miR-4723-3p, hsa-miR-4523, hsa-miR-627-3p, hsa-let-7f-5p, hsa-miR-1265, hsa-miR-6762-3p, hsa-miR-5004-3p, hsa-miR-6815-5p, hsa-miR-4287, hsa-miR-506-3p, hsa-miR-8080, hsa-miR-1250-5p, hsa-miR-6797-5p, hsa-miR-4657, hsa-miR-1243, hsa-miR-365b-3p, hsa-miR-4793-3p, hsa-miR-3925-5p, hsa-miR-4796-5p, hsa-miR-632, hsa-miR-6853-3p, hsa-miR-381-5p, hsa-miR-1256, hsa-miR-647,
hsa-miR-3173-3p, hsa-miR-4772-3p, hsa-miR-6779-3p, hsa-miR-4999-3p, hsa-miR-6720-3p, hsa-miR-6842-3p, hsa-miR-206, hsa-miR-1468-5p, hsa-miR-6837-3p, hsa-miR-3127-5p, hsa-miR-6755-5p, hsa-miR-5008-3p, hsa-miR-5683, hsa-miR-548c-5p, hsa-miR-3940-5p, hsa-miR-3180, hsa-miR-6841-5p, hsa-miR-6802-3p, hsa-miR-3130-3p, hsa-miR-663b, hsa-miR-548aa, hsa-miR-6751-5p, hsa-miR-2681-5p, hsa-miR-4760-3p, hsa-miR-6776-5p,
hsa-miR-7150, hsa-miR-501-3p, hsa-miR-4697-3p, hsa-miR-1207-3p, hsa-miR-3648, hsa-miR-6810-5p, hsa-miR-769-3p, hsa-miR-636, hsa-miR-1286, hsa-miR-3622a-3p, hsa-miR-548an, hsa-miR-6775-5p, hsa-miR-1-5p, hsa-miR-8081, hsa-miR-6887-5p, hsa-miR-4436a, hsa-miR-520g-5p, hsa-miR-6748-3p, hsa-miR-6769a-5p, hsa-miR-376a-3p, hsa-miR-5588-3p, hsa-miR-18b-3p, hsa-miR-4680-5p, hsa-miR-24-1-5p, hsa-miR-4259,
hsa-miR-4700-3p, hsa-miR-200c-3p, hsa-miR-4787-3p, hsa-miR-628-3p, hsa-miR-1246, hsa-miR-4716-5p, hsa-miR-4653-3p, hsa-miR-138-2-3p, hsa-miR-548q, hsa-miR-616-3p, hsa-miR-3914, hsa-miR-5006-5p, hsa-miR-6882-3p, hsa-miR-6505-5p, hsa-miR-7704, hsa-miR-4714-3p, hsa-miR-4640-3p, hsa-let-7i-5p, hsa-miR-4462, hsa-miR-4269, hsa-miR-27b-5p, hsa-miR-5187-5p, hsa-miR-6804-5p, hsa-miR-4733-5p, hsa-miR-146a-3p,
hsa-miR-4434, hsa-miR-6851-3p, hsa-let-7e-3p, hsa-miR-3919, hsa-miR-589-3p, hsa-miR-4683, hsa-miR-3622b-5p, hsa-miR-4689, hsa-miR-4273, hsa-miR-5001-3p, hsa-miR-564, hsa-miR-652-3p, hsa-miR-1178-5p, hsa-miR-3127-3p, hsa-miR-8058, hsa-miR-3682-3p, hsa-miR-338-3p, hsa-miR-3193, hsa-miR-5589-5p, hsa-miR-4538, hsa-miR-635, hsa-miR-6800-3p, hsa-miR-4448, hsa-miR-7-1-3p, hsa-miR-8068,
hsa-miR-3945, hsa-miR-520d-3p, hsa-miR-6734-5p, hsa-miR-4454, hsa-miR-6887-3p, hsa-miR-7107-3p, hsa-miR-6726-5p, hsa-miR-4740-5p, hsa-miR-934, hsa-miR-548at-3p, hsa-miR-708-5p, hsa-miR-208b-5p, hsa-miR-1233-3p, hsa-miR-5581-3p, hsa-miR-513c-3p, hsa-miR-675-5p, hsa-miR-4330, hsa-miR-4662a-3p, hsa-miR-200a-5p, hsa-miR-6769a-3p, hsa-miR-6755-3p, hsa-miR-6845-3p, hsa-miR-518a-3p, hsa-miR-571, hsa-miR-5011-3p
